Disease: hypertrophic cardiomyopathy 9
Species: Homo sapiens
Database: Rat Genome Database disease ontology annotations
Description: A familial hypertrophic cardiomyopathy that has material basis in heterozygous mutation in the TTN gene on chromosome 2q31.
Identifier: DOID:0110315
Synonyms: cardiomyopathy, familial hypertrophic, 9; CMH9
Parent terms: is a familial hypertrophic cardiomyopathy
Evidence codes: EXP inferred from experiment; IAGP association of genotype and phenotype

Genes annotated directly (5):
- AARS2 (alanyl-tRNA synthetase 2, mitochondrial): IAGP from ClinVar PMID:21549344
- LOC126806421: IAGP from ClinVar PMID:24033266
- MYOM1 (myomesin 1): IAGP from ClinVar PMID:25741868
- TTN (titin): EXP from CTD PMID:10462489; IAGP from ClinVar; IAGP from OMIM; 11 more
- TTN-AS1 (TTN antisense RNA 1): IAGP from ClinVar PMID:17576681; IAGP from ClinVar PMID:18948003; IAGP from ClinVar PMID:23975875; 2 more
